Organism: Homo sapiens
Source: ChEA3 tissue library, retina
Content: genes co-expressed with the factor in samples of this tissue

Co-expressed genes (300):
RP11-275A14.1, RP11-1217F2.22, PRPS1P1, CTB-56J15.1, RP11-373A6.1, RPSAP23, RP1-62D2.4, OR2W6P, RP13-395E19.4, RP11-746P2.6, RP4-735N21.1, MTND5P40, OR2B2, SLC2A2, RP4-581O6.1, RP11-365D9.1, KNOP1P4, RP4-668E10.3, NDUFAF4P4, RP11-261B23.1, RP11-261B23.2, RP11-499P1.1, RP1-66H9.1, RP11-983C2.1, AC092573.2,
RP4-668E10.2, RPL7L1P2, RP11-269M20.2, RP11-819M15.1, PGAM1P10, RAP1BP2, RP11-556G22.1, QRFPR, NIPA2P1, RP11-293G6__B.8, RP11-32P22.1, RP11-270L13.1, AC006499.4, RP11-746P2.3, RP11-18B3.2, NUDT19P5, ARAFP3, RP11-49G2.4, RP11-641C17.3, RP13-395E19.2, ROBO2P1, AC243790.1, RP11-641C17.4, CBLIF, CTD-2270N23.1,
RP11-393M18.5, RP11-173E2.1, CTD-2526L21.3, RP11-423F24.3, RP11-602M11.4, AC062022.1, RP13-225O21.5, RPS3AP17, DUX4L1, DUX4L2, DUX4L3, DUX4L5, DUX4L6, DEFB133, CTD-2108O9.4, H1-6, TRIM60P17, RP11-415H23.4, NMD3P1, RPL7P39, RP11-310A13.2, AP000648.6, UROC1, CTD-2007F2.1, U91328.2,
TRIAP1P1, MARK2P15, TPMTP2, MTND1P36, ADH5P3, CNN2P10, MROH9, RP11-165N19.2, TEX15, RP11-706C16.13, RP3-481F12.1, DHFRP2, MSH2, MNX1, MTATP6P30, AC068135.1, RPL5P8, CCNL2P1, IL2, DPRXP2, RP11-708L7.9, ACTL8, RCC2P6, RPS7P7, AC090625.1,
MTCO3P15, MTCO3P46, VWC2L, RP11-432M8.8, RP11-567G24.1, CTD-2560C21.1, OR13A1, RP11-735A19.2, ZNF729, HMGB1P46, FRG1KP, FMO8P, RP11-408E1.1, H4C10P, FKBP1AP3, RP11-313C15.2, SHISAL2B, RP11-10A2.1, RP11-345I18.4, PRAMEF9, RP11-479I16.2, AC005229.5, FMO10P, RP11-534P19.1, EDDM3CP,
MTCO1P15, FDPSP1, RBPMS2P1, VENTXP3, OR13Z3P, RP11-296O14.2, RP11-956A19.1, GS1-124K5.8, KRT18P7, CHCHD4P5, NR5A1, KRT18P6, SLC44A1, RP11-432I13.6, RP11-5A11.2, RP11-224O19.4, SUMO2P14, RP11-432I13.5, PPIHP1, RBBP4P1, HTR6, RP11-480G3.1, EIF4A1P11, CCDC141, NPFF,
PRAMEF26, PCDHA1, RP11-436M15.1, CRISP2, RP11-422P24.9, RP11-214O14.1, RP11-71H17.1, RP11-324E6.4, RP11-119H12.5, TRIM51CP, RP11-445P19.2, PSMA3P1, MTATP6P15, RP11-478C6.2, RP11-449H3.2, RP11-119H12.4, RP11-430C7.2, CTD-2285G11.1, RPL4P2, RP11-241F15.10, TGIF2P1, ZNF727, RP11-347C18.1, RP3-520B18.1, AC080002.1,
ARL2BPP4, CTD-2651C21.3, RP11-484M3.5, IFIT1P1, RP11-578F21.1, COQ10BP2, RP11-288D15.1, HNRNPMP1, FOXD4, COX11P1, SRPK1, ZC3H11B, HAUS1P3, AC006499.1, CPSF3, SLC66A2P1, RP11-810D13.1, EGR4, VRK1, C3orf80, KCNK12, CYCSP29, CTD-2266L18.1, AL162151.3, TAF1B,
INSM2, ASCL5, RP11-134G8.2, AC090945.1, RP11-406H23.5, SELENOI, LIN28B, OSTCP8, RP11-367O10.1, RP11-472F19.1, RP3-366N23.4, FSCN1P1, TTN, RP11-63K6.1, RP1-179N16.3, RP11-390G14.1, CTC-422A18.2, AURKAP1, DUTP6, LARP4P, RP11-366M4.14, SMC6, FMO11P, AMN, RP11-39E3.4,
RAB39A, RP11-535M15.2, RP11-107P7.1, HNRNPLP2, LA16C-3G11.7, RP11-592H6.3, LRRC26, KLRG2, AC124312.1, RP11-293A21.2, RP11-5A11.1, OR13Z1P, UGT1A11P, DPP10, SETP10, GPR151, RP11-384B12.2, AC055733.1, EIF1P1, HMGB3P4, CR392000.1, RP11-73B2.6, RP11-342F17.1, C10orf105, GTF3AP5,
CALHM6, RP11-429P7.1, XPO5, RP11-605P22.1, MS4A13, AGL, CYP27B1, RP11-578F21.13, RPL36AP6, ABCF2P2, SNX18P7, RSL24D1P3, RP11-72K17.1, DUTP1, RPL30P7, SNX18P25, RP11-234N17.1, KARS1P1, RPL7L1P12, RP11-1H8.1, PFN1P3, CRYZP2, TAS2R2, SNRPBP1, RP4-595K12.1,
MRPL35P3, C9orf43, ELOVL2, TRIM49D1, SNRPGP1, RP11-301G21.1, RP11-493G17.4, RP11-613M10.8, RP11-458I4.2, RP11-340I6.4, MYCN, AC064850.4, RP11-715F10.6, CDKAL1, SSU72L1, ENPP7P4, LDHAL6FP, RP11-529H22.1, RP11-351E7.2, RNF113B, H2AC1, SUMO2P19, DPRXP1, RP11-334A14.2, RP11-378J18.6

Transcription factor: ZNF679 (zinc finger protein 679)
